# endocrine system disease

Organism: Homo sapiens
Source: Harmonizome dataset DISEASES Curated Gene-Disease Association Evidence Scores
Set type: disease
Association: gene-disease associations by integrating evidence from manual literature curation
Measurement: association by literature curation

A disease of anatomical entity that is located_in endocrine glands which secretes a type of hormone directly into the bloodstream to regulate the body. (Human Disease Ontology, DOID_28)

Genes (60):
- FGF17 (fibroblast growth factor 17)
- TSHR (thyroid stimulating hormone receptor)
- FGFR1 (fibroblast growth factor receptor 1)
- NKX2-1 (NK2 homeobox 1)
- CD40 (CD40 molecule)
- IL2RA (interleukin 2 receptor subunit alpha)
- SPRY4 (sprouty RTK signaling antagonist 4)
- PDE8B (phosphodiesterase 8B)
- SOX10 (SRY-box transcription factor 10)
- GNRH1 (gonadotropin releasing hormone 1)
- AR (androgen receptor)
- POU1F1 (POU class 1 homeobox 1)
- HLA-DRB1 (major histocompatibility complex, class II, DR beta 1)
- PROK2 (prokineticin 2)
- PDE11A (phosphodiesterase 11A)
- SEMA3A (semaphorin 3A)
- NKX2-5 (NK2 homeobox 5)
- IGSF1 (immunoglobulin superfamily member 1)
- PAX8 (paired box 8)
- SRD5A2 (steroid 5 alpha-reductase 2)
- NSMF (NMDA receptor synaptonuclear signaling and neuronal migration factor)
- AVP (arginine vasopressin)
- THRA (thyroid hormone receptor alpha)
- GNAS (GNAS complex locus)
- GLIS3 (GLIS family zinc finger 3)
- IL17RD (interleukin 17 receptor D)
- ANOS1 (anosmin 1)
- PRKAR1A (protein kinase cAMP-dependent type I regulatory subunit alpha)
- LHX3 (LIM homeobox 3)
- PRKACA (protein kinase cAMP-activated catalytic subunit alpha)
- TPO (thyroid peroxidase)
- DUSP6 (dual specificity phosphatase 6)
- CTLA4 (cytotoxic T-lymphocyte associated protein 4)
- FLRT3 (fibronectin leucine rich transmembrane protein 3)
- PROKR2 (prokineticin receptor 2)
- WDR11 (WD repeat domain 11)
- FGF8 (fibroblast growth factor 8)
- AMHR2 (anti-Mullerian hormone receptor type 2)
- GLI2 (GLI family zinc finger 2)
- AIP (AHR interacting HSP90 co-chaperone)
- HSD17B3 (hydroxysteroid 17-beta dehydrogenase 3)
- LHB (luteinizing hormone subunit beta)
- CHD7 (chromodomain helicase DNA binding protein 7)
- CYP19A1 (cytochrome P450 family 19 subfamily A member 1)
- DUOXA2 (dual oxidase maturation factor 2)
- AMH (anti-Mullerian hormone)
- TSHB (thyroid stimulating hormone subunit beta)
- HS6ST1 (heparan sulfate 6-O-sulfotransferase 1)
- TG (thyroglobulin)
- SCGB3A2 (secretoglobin family 3A member 2)
- PROP1 (PROP paired-like homeobox 1)
- NR3C1 (nuclear receptor subfamily 3 group C member 1)
- LHX4 (LIM homeobox 4)
- OTX2 (orthodenticle homeobox 2)
- HESX1 (HESX homeobox 1)
- PTPN22 (protein tyrosine phosphatase non-receptor type 22)
- DUOX2 (dual oxidase 2)
- SLC5A5 (solute carrier family 5 member 5)
- IYD (iodotyrosine deiodinase)
- SOX2 (SRY-box transcription factor 2)
